Gene set: glycoprotein biosynthetic process (GO:0009101)
Species: Caenorhabditis elegans
Database: WormEnrichr library GO Biological Process 2018
Set type: genes annotated to a Gene Ontology biological process

Genes (33):
T09E11.10, C54C8.3, gly-12, F48F7.3, E03H4.11, bre-4, gly-14, bre-5, T15D6.5, R12E2.13, ZK563.7, B0024.15, let-268, B0205.4, T09F5.1, F14B6.6, algn-1, C47F8.3, serp-1.2, B0024.3, bus-17, apy-1, bre-2, C47F8.5, ZK632.4,
gly-13, bus-2, sqv-2, algn-12, C47F8.6, F14B6.4, C05C8.7, serp-1.1
